# Regulation of Protein Localization to Nucleolus (GO:1904749)

Organism: Homo sapiens
Source: Enrichr library GO Biological Process 2026
Set type: genes annotated to a Gene Ontology biological process
Resource: http://www.geneontology.org/

Genes (9):
BYSL COPS9 GLUL MCRS1 NMD3 NVL PINX1 POLR1A TERT
